Gene set: anterior/posterior axis specification (GO:0009948)
Species: Caenorhabditis elegans
Database: WormEnrichr library GO Biological Process 2018
Set type: genes annotated to a Gene Ontology biological process

Genes (34):
- apc-1 (Anaphase-promoting complex subunit 1)
- apx-1 (Anterior pharynx in excess protein 1;Delta-like protein;EGF-like domain-containing protein)
- cdk-1 (Cyclin-dependent kinase 1)
- cul-2 (Cullin-2)
- cwn-2 (Protein Wnt-2)
- cyb-2.1 (G2/mitotic-specific cyclin-B)
- cyb-2.2 (Cyclin N-terminal domain-containing protein)
- elc-1 (Elongin-C)
- emb-27 (Cell division cycle protein 16 homolog)
- emb-30 (Abnormal embryogenesis protein 30)
- fzy-1 (WD repeat-containing protein fzy-1)
- lin-17 (Frizzled-4)
- lin-18 (Inactive tyrosine-protein kinase RYK)
- mat-1 (Cell division cycle protein 27 homolog)
- mat-3 (Cell division cycle protein 23 homolog)
- math-33 (Ubiquitin carboxyl-terminal hydrolase 7)
- nmy-2 (Myosin-11)
- nob-1 (Homeobox protein nob-1)
- nop-1 (Pseudocleavage protein nop-1)
- pal-1 (Homeobox protein pal-1)
- pam-1 (Puromycin-sensitive aminopeptidase)
- par-1 (Serine/threonine-protein kinase par-1)
- par-3 (PDZ domain-containing protein;Partitioning defective protein 3)
- par-5 (14-3-3 domain-containing protein;14-3-3-like protein 1)
- par-6 (Partitioning defective protein 6)
- pod-2 (acetyl-CoA carboxylase;biotin carboxylase)
- pry-1 (Axin-like protein pry-1)
- rbx-1 (RING-box protein 1)
- sep-1 (Separin homolog sep-1)
- src-1 (Tyrosine protein-kinase src-1)
- T05H10.1 (Ubiquitin carboxyl-terminal hydrolase 47)
- ubq-2 (Ubiquitin)
- usp-46 (Ubiquitin carboxyl-terminal hydrolase 46)
- zyg-11 (Early embryogenesis protein zyg-11)
